Term: brain disease
Species: Homo sapiens
Database: DISEASES (Jensen lab), knowledge channel; confidence from 1 to 5
Description: A central nervous system disease that is located in the brain.
Identifier: DOID:936
Synonyms: brain diseases; brain disorder; brain disorders; central nervous system intracranial disorders; encephalon disease; encephalon diseases
Parent terms: is a central nervous system disease
Child terms with annotated genes: complex cortical dysplasia with other brain malformations (117); hepatic encephalopathy (2); cerebral degeneration (64); disease of mental health (308); epilepsy (336); hypothalamic disease (66); cerebellar disease (120); movement disease (216); prion disease (10); cerebrovascular disease (28); basal ganglia disease (77); Leukoencephalopathies (27); Brain Hypoxia (1); Metabolic Brain Diseases (195); Brain Neoplasms (17); Headache Disorders (22); Central Auditory Diseases (1); Chronic Brain Damage (1); encephalitis (3)
Further genes annotated only to more specific terms: 620

Genes annotated directly (2):
- MAPT (microtubule associated protein tau): confidence 4, AmyCo | confidence 5, MedlinePlus
- PRNP (prion protein (Kanno blood group)): confidence 4, AmyCo | confidence 5, MedlinePlus

Genes annotated directly: confidence 4, UniProtKB-KW (358):
AARS1, ABCA2, ACBD5, ACBD6, ACER3, ACTB, ACTL6B, ADAM22, ADRA2B, ADSL, AFG2A, AFG2B, AFG3L2, AGO1, AIMP2, ALG14, ANO3, AOPEP, AP2M1, AP3B2, ARFGEF1, ARHGEF9, ARSA, ARSB, ARV1,
ASAH1, ATIC, ATP11A, ATP1A1, ATP2A2, ATP5MC3, ATP6AP2, ATP6V0A1, ATP6V0C, ATP6V1A, ATXN10, ATXN7, ATXN7-2, BCAP31, BCKDK, BEAN1, CACNA1B, CACNA1C, CACNA1D, CACNA1E, CACNA1G, CACNA2D1, CACNA2D2, CAD, CASR,
CCDC88A, CCDC88C, CDK19, CELF2, CERS1, CHD5, CHKA, CILK1, CIZ1, CLCN3, CLDN11, CLN5, CLN8, CLPB, CNNM2, CNP, CNPY3, CNTN2, CNTNAP2, COL6A3, CPA6, CPLX1, CPSF3, CRELD1, CSNK2B,
CUL3, CUX2, CYFIP2, DAB1, DAGLA, DALRD3, DCX, DEAF1, DEGS1, DENND5A, DHDDS, DIAPH1, DLL1, DMXL2, DOCK7, DRD5, EEF1A2, EEF2, EIF2AK2, EIF2S3, ELOVL4, ELOVL5, EML1, EPRS1, EXOC7,
EXOC8, EXT2, FA2H, FAR1, FAT2, FBP2, FBXO28, FGF12, FGF13, FGF14, FITM2, FLVCR1, FRRS1L, FZR1, GABBR2, GABRA2, GABRA3, GABRA5, GABRB2, GAD1, GAL, GALC, GLS, GLUL, GNAI1,
GNAL, GNAO1, GON7, GOSR2, GOT2, GRIA2, GRIK2, GRIN1, GRIN2A, GRIN2B, GRIN2D, GRM1, GRM7, GSX2, GUF1, HCN2, HCN4, HDAC4, HID1, HIKESHI, HNRNPU, HPCA, HSPD1, HTRA2, HYCC1,
IER3IP1, IRF2BPL, ITPR1, KCNA2, KCNA4, KCNC1, KCNC2, KCNC3, KCND2, KCND3, KCNH1, KCNH5, KCNJ10, KCNK4, KCNMA1, KCNN2, KCNT2, KCTD17, KCTD7, KIF5A, KMT2B, LAGE3, LMNB2, LNPK, MAL,
MARCHF6, MAST3, MDH2, MECR, MED11, MEF2C, MME, MT-ND1, MT-ND4, MT-ND6, MTHFS, MTOR, NACC1, NAGA, NAPB, NARS1, NBEA, NCDN, NECAP1, NEUROD2, NKX6-2, NR4A2, NRROS, NSF, NSRP1,
NTRK2, NUP107, NUP133, NUP54, OSGEP, OTUD6B, OXR1, P4HTM, PACS2, PAK1, PARS2, PCDH12, PCDH19, PHF21A, PHF6, PI4K2A, PIGB, PIGF, PIGH, PIGK, PIGN, PIGP, PIGQ, PIGS, PIGT,
PIGU, PLA2G6, PLD3, PLEKHG2, PLPBP, PNPO, PNPT1, POLG, POLR1A, POLR1C, POLR3K, PPFIBP1, PPP2R2B, PPP3CA, PRDM8, PRICKLE2, PRKCG, PSAP, PTPN23, PUM1, PYCR2, RAPGEF2, RARS1, RBMX, RHOBTB2,
RNF13, RNF2, RNF220, ROGDI, RORA, RORB, RTN4IP1, SAMD12, SARS1, SCAF4, SCN3A, SCYL1, SEMA6B, SEPSECS, SETD1A, SETD1B, SGCE, SHQ1, SIK1, SLC13A5, SLC18A2, SLC1A2, SLC1A4, SLC30A10, SLC31A1,
SLC32A1, SLC35A2, SLC35A3, SLC35B2, SLC38A3, SLC39A14, SLC45A1, SLC6A1, SLC7A6OS, SLC9A6, SNF8, SNIP1, SNX14, SPTAN1, SRPX2, ST3GAL3, ST3GAL5, STUB1, SUMF1, SUOX, SV2A, SYN1, SYNJ1, SZT2, TBP,
TCF4, TCP1, TDP2, TGM6, THAP11, TIAM1, TIMM50, TIMM8A, TMEM106B, TMEM151A, TMEM163, TMEM222, TMEM240, TMEM63A, TNRC6A, TOR1A, TP53RK, TPP1, TPRKB, TRAK1, TRAPPC10, TRAPPC2L, TRAPPC6B, TRPC3, TRPM3,
TSC1, TSC2, TSPOAP1, TTBK2, TUBB4A, TUBGCP2, UBA5, UFM1, UFSP2, UGDH, UGP2, USP25, USP7, VARS1, VPS11, VPS13A, VPS16, VPS41, VPS50, VPS53, WARS2, WASF1, WDR4, WDR45B, WDR73,
YEATS2, YIPF5, YRDC, YWHAG, ZEB2, ZFHX3, ZNF526, ZNHIT3

Genes annotated directly: confidence 5, MedlinePlus (91):
ABCD1, ADGRG1, AHI1, ALG3, APTX, ARL13B, ASTN2, ATM, B9D1, B9D2, C2CD3, CABP4, CARF, CC2D2A, CCM2, CEP104, CEP120, CEP290, CEP41, CFDP1, CHMP2B, COL4A1, CPLANE1, CRH, CSF1R,
CSPP1, DCC, FOXC1, FOXG1, FXN, GRN, HEPACAM, HPSE2, IFT172, IGSF9B, INPP5E, IRAG1, JRK, KARS1, KATNIP, KCNA1, KCNK5, KIAA0586, KIF7, KRIT1, MECP2, MEF2D, MICAL1, MKS1, MLC1,
MPPED2, NOTCH3, NPHP1, NRP1, NTN1, OFD1, PDCD10, PDE6D, PIK3R5, PLCE1, POC1B, PRDM16, RAD51, RANBP2, RNASET2, RNF213, RPGRIP1L, SACS, SETX, SLC19A3, SLC24A3, SMARCA4, SMARCB1, SUGCT, SYNE1,
TCTN1, TCTN2, TCTN3, TMEM107, TMEM138, TMEM216, TMEM231, TMEM237, TMEM67, TTC21B, TUBB2B, XRCC1, YAP1, ZIC1, ZIC4, ZNF423

Genes annotated directly: confidence 5, MedlinePlus | confidence 4, UniProtKB-KW (83):
- AIMP1 (aminoacyl tRNA synthetase complex interacting multifunctional protein 1)
- ALDH7A1 (aldehyde dehydrogenase 7 family member A1)
- ALG13 (ALG13 UDP-N-acetylglucosaminyltransferase subunit)
- ARX (aristaless related homeobox)
- ASPA (aspartoacylase)
- ATN1 (atrophin 1)
- ATP1A2 (ATPase Na+/K+ transporting subunit alpha 2)
- ATP1A3 (ATPase Na+/K+ transporting subunit alpha 3)
- ATXN1 (ataxin 1)
- ATXN2 (ataxin 2)
- ATXN3 (ataxin 3)
- BRAT1 (BRCA1 associated ATM activator 1)
- CACNA1A (calcium voltage-gated channel subunit alpha1 A)
- CACNA1H (calcium voltage-gated channel subunit alpha1 H)
- CACNB4 (calcium voltage-gated channel auxiliary subunit beta 4)
- CDKL5 (cyclin dependent kinase like 5)
- CHD2 (chromodomain helicase DNA binding protein 2)
- CHRNA2 (cholinergic receptor nicotinic alpha 2 subunit)
- CHRNA4 (cholinergic receptor nicotinic alpha 4 subunit)
- CHRNB2 (cholinergic receptor nicotinic beta 2 subunit)
- CLCN2 (chloride voltage-gated channel 2)
- CSTB (cystatin B)
- DEPDC5 (DEP domain containing 5, GATOR1 subcomplex subunit)
- DNM1 (dynamin 1)
- EFHC1 (EF-hand domain containing 1)
- EIF2B1 (eukaryotic translation initiation factor 2B subunit alpha)
- EIF2B2 (eukaryotic translation initiation factor 2B subunit beta)
- EIF2B3 (eukaryotic translation initiation factor 2B subunit gamma)
- EIF2B4 (eukaryotic translation initiation factor 2B subunit delta)
- EIF2B5 (eukaryotic translation initiation factor 2B subunit epsilon)
- EPM2A (EPM2A glucan phosphatase, laforin)
- GABRA1 (gamma-aminobutyric acid type A receptor subunit alpha1)
- GABRB1 (gamma-aminobutyric acid type A receptor subunit beta1)
- GABRB3 (gamma-aminobutyric acid type A receptor subunit beta3)
- GABRD (gamma-aminobutyric acid type A receptor subunit delta)
- GABRG2 (gamma-aminobutyric acid type A receptor subunit gamma2)
- GCH1 (GTP cyclohydrolase 1)
- GFAP (glial fibrillary acidic protein)
- GJC2 (gap junction protein gamma 2)
- HCN1 (hyperpolarization activated cyclic nucleotide gated potassium channel 1)
- ITPA (inosine triphosphatase)
- KCNB1 (potassium voltage-gated channel subfamily B member 1)
- KCNQ2 (potassium voltage-gated channel subfamily Q member 2)
- KCNQ3 (potassium voltage-gated channel subfamily Q member 3)
- KCNT1 (potassium sodium-activated channel subfamily T member 1)
- LGI1 (leucine rich glioma inactivated 1)
- LMNB1 (lamin B1)
- NHLRC1 (NHL repeat containing E3 ubiquitin protein ligase 1)
- NOP56 (NOP56 ribonucleoprotein)
- NPRL2 (NPR2 like, GATOR1 complex subunit)
- NPRL3 (NPR3 like, GATOR1 complex subunit)
- PHACTR1 (phosphatase and actin regulator 1)
- PIGA (phosphatidylinositol glycan anchor biosynthesis class A)
- PLCB1 (phospholipase C beta 1)
- PLP1 (proteolipid protein 1)
- PNKD (PNKD metallo-beta-lactamase domain containing)
- PNKP (polynucleotide kinase 3'-phosphatase)
- POLR3A (RNA polymerase III subunit A)
- POLR3B (RNA polymerase III subunit B)
- PRICKLE1 (prickle planar cell polarity protein 1)
- PRKRA (protein activator of interferon induced protein kinase EIF2AK2)
- PRRT2 (proline rich transmembrane protein 2)
- QARS1 (glutaminyl-tRNA synthetase 1)
- RELN (reelin)
- SCARB2 (scavenger receptor class B member 2)
- SCN1A (sodium voltage-gated channel alpha subunit 1)
- SCN1B (sodium voltage-gated channel beta subunit 1)
- SCN2A (sodium voltage-gated channel alpha subunit 2)
- SCN8A (sodium voltage-gated channel alpha subunit 8)
- SCN9A (sodium voltage-gated channel alpha subunit 9)
- SLC12A5 (solute carrier family 12 member 5)
- SLC25A22 (solute carrier family 25 member 22)
- SLC2A1 (solute carrier family 2 member 1)
- SLC6A3 (solute carrier family 6 member 3)
- SMC1A (structural maintenance of chromosomes 1A)
- SPR (sepiapterin reductase)
- STX1B (syntaxin 1B)
- STXBP1 (syntaxin binding protein 1)
- TAF1 (TATA-box binding protein associated factor 1)
- TBC1D24 (TBC1 domain family member 24)
- TH (tyrosine hydroxylase)
- THAP1 (THAP domain containing 1)
- WWOX (WW domain containing oxidoreductase)

Genes annotated directly: confidence 4, AmyCo (9):
- APCS (amyloid P component, serum)
- APOE (apolipoprotein E)
- APP (amyloid beta precursor protein)
- C1QA (complement C1q A chain)
- C1QB (complement C1q B chain)
- C1QC (complement C1q C chain)
- C3 (complement C3)
- YWHAE (tyrosine 3-monooxygenase/tryptophan 5-monooxygenase activation protein epsilon)
- YWHAZ (tyrosine 3-monooxygenase/tryptophan 5-monooxygenase activation protein zeta)
